# Retinitis punctata albescens

Organism: Homo sapiens
Source: Orphanet rare diseases and associated genes

A progressive form of familial flecked retinopathy characterized by white punctata throughout the fundus (but sparing the macula in the early stages). Patients present with nightblindness in childhood and may also experience a loss of visual acuity. Significant loss of vision is reported in the 5th and 6th decades of life.

Associated genes (4):
- PRPH2 (peripherin 2): disease-causing germline mutation(s), PMID:8485575
- RDH5 (retinol dehydrogenase 5): candidate gene tested, (not yet assessed)
- RHO (rhodopsin): candidate gene tested, (not yet assessed) PMID:8554077
- RLBP1 (retinaldehyde binding protein 1): disease-causing germline mutation(s), PMID:10102299 PMID:15234312 PMID:15953459

Identifier: ORPHA:52427
Parent terms: is a Rare genetic isolated progressive generalized retinal disorder; is a Rare isolated progressive generalized retinal disorder
